Organism: Homo sapiens
Source: Harmonizome dataset COSMIC Cell Line Gene CNV Profiles
Set type: cell line
Association: gene-cell line associations by copy number variation of gene across cell lines
Measurement: copy number variation by microarray

Low copy number (17):
ARHGAP19, PIK3AP1, ARHGAP19-SLIT1, LCOR, SLIT1, TM9SF3, TLL2, UGT2B28, LINC00221, LINC00226, ADAM6, DEFB104B, DEFB4B, DEFB106A, SPAG11B, DEFB103A, DMD

Gene list: TK
cell line derived from blood (Klijn et al., Nat. Biotechnol., 2015)
